# microtubule plus-end

Organism: Mus musculus
Source: Gene Ontology annotations
Aspect: cellular component
Evidence codes: IBA biological aspect of ancestor; IDA direct assay; IEA electronic annotation; IMP mutant phenotype; ISO sequence orthology; ISS sequence or structural similarity

The growing (plus) end of a microtubule. In vitro, microtubules polymerize more quickly at the plus end than at the minus end. In vivo, microtubule growth occurs only at the plus end, and the plus end switches between periods of growth and shortening, a behavior known as dynamic instability.

Genes annotated directly (20):
- Cdk5rap2 (CDK5 regulatory subunit associated protein 2): is active in, IBA | located in, ISS; IEA; ISO
- Ckap5 (cytoskeleton associated protein 5): colocalizes with, IBA; ISO
- Clip1 (CAP-GLY domain containing linker protein 1): colocalizes with, ISS; ISO | is active in, IBA | located in, IDA PMID:16954346; ISO; IEA
- Clip2 (CAP-GLY domain containing linker protein 2): is active in, IBA | located in, IDA PMID:16954346; IEA
- Dctn1 (dynactin 1): located in, IDA PMID:16954346; IEA; ISO
- Dst (dystonin): located in, ISS; ISO
- Gas2l1 (growth arrest-specific 2 like 1): colocalizes with, IBA; ISO
- Gas2l2 (growth arrest-specific 2 like 2): colocalizes with, IBA; IEA; ISO
- Kif18b (kinesin family member 18B): located in, IEA; ISO
- Kif2c (kinesin family member 2C): located in, ISS; ISO
- Kif3c (kinesin family member 3C): located in, ISO
- Knstrn (kinetochore-localized astrin/SPAG5 binding): is active in, IBA | located in, ISS; IEA; ISO
- Mapre1 (microtubule-associated protein, RP/EB family, member 1): is active in, IBA | located in, IDA (part of fibroblast) PMID:17600711; IDA PMID:24706950
- Mapre3 (microtubule-associated protein, RP/EB family, member 3): is active in, IBA | located in, IDA (part of skeletal muscle) PMID:24145165
- Nckap5l (NCK-associated protein 5-like): is active in, IBA | located in, ISS; IEA; ISO
- Numa1 (nuclear mitotic apparatus protein 1): located in, ISS; IEA; ISO
- Slain1 (SLAIN motif family, member 1): colocalizes with, IBA
- Slain2 (SLAIN motif family, member 2): colocalizes with, ISS; IBA; IEA; ISO
- Spag5 (sperm associated antigen 5): located in, ISS; IEA; ISO
- Tuba1a (tubulin, alpha 1A): is active in, IMP PMID:20603323

Genes annotated directly: is active in, IBA (5):
- Tbcb (tubulin folding cofactor B)
- Clip4 (CAP-GLY domain containing linker protein family, member 4)
- Clip3 (CAP-GLY domain containing linker protein 3)
- Nckap5 (NCK-associated protein 5)
- Mapre2 (microtubule-associated protein, RP/EB family, member 2)

Further genes annotated to more specific terms (2):
Clasp2 Pde4dip

Identifier: GO:0035371
Synonyms: growing microtubule plus end; microtubule plus end
Parent terms: is a microtubule end
Child terms with annotated genes: cytoplasmic microtubule plus-end (2)
